Relations of Homo sapiens NALF2 in curated interaction databases, through Pathway Commons

NALF2 interacts with HNF4A (BIND) [PMID 14988562].